Primary Hyperthyroidism
Homo sapiens, Harmonizome dataset DisGeNET Gene-Disease Associations

Link: https://www.disgenet.org/browser/0/1/0/C3714618
Set type: disease
Association: gene-disease associations curated from genetic association studies
Measurement: genetic association by data aggregation from genome-wide association and other genetic association studies

Genes (10):
AQP1 CARTPT CAT GPX1 GSR PON1 PTH SOD1 SOD2 TSHR
